microRNA set: GO0060079 regulation of excitatory postsynaptic membrane potential
Species: Rattus norvegicus
Database: miEAA, miRWalk GO mature

microRNAs (11):
- rno-let-7d-5p
- rno-miR-124-3p
- rno-miR-132-3p
- rno-miR-134-5p
- rno-miR-150-5p
- rno-miR-290
- rno-miR-327
- rno-miR-342-3p
- rno-miR-376b-5p
- rno-miR-499-5p
- rno-miR-7a-5p
